Organism: Bos taurus
Source: Gene Ontology annotations
Aspect: molecular function
Evidence codes: IEA electronic annotation

Genes annotated directly (2):
- NMUR1: enables, IEA
- NMUR2: enables, IEA

GO term: neuromedin U receptor activity
Combining with neuromedin U to initiate a change in cell activity.
Identifier: GO:0001607
Synonyms: NMUR activity
Parent terms: is a neuropeptide receptor activity
